# junctional sarcoplasmic reticulum membrane (GO:0014701)

Organism: Rattus norvegicus
Source: miEAA, GO Annotations indirect mature

microRNAs (3):
rno-miR-26b-5p, rno-miR-290, rno-miR-543-5p
